Leukemia_Andersson05_17genes
Homo sapiens, GeneSigDB

Table S10 Table showing the genes identified by discriminatory analysis comparing B-lineage ALLs with or without TCF3/PBX1 rearrangements (P 0.002) *Value from discriminatory analysis  a high value indicates a high correlation with the corresponding class 2.
#The plus (+) sign indicates relative upregulation in B-lineage ALLs without TCF3/PBX1  and the minus (-) sign indicates upregulation in TCF3/PBX1 cell lines.

Tissue: Leukemia
Study organism: Human
Platform: Custom cDNA Array
Source paper: PMID 15843827, TableS101

Genes (12):
- DESI2 (desumoylating isopeptidase 2)
- EPAS1 (endothelial PAS domain protein 1)
- IARS2 (isoleucyl-tRNA synthetase 2, mitochondrial)
- MAP3K1 (mitogen-activated protein kinase kinase kinase 1)
- NUCKS1 (nuclear casein kinase and cyclin dependent kinase substrate 1)
- PBX1 (PBX homeobox 1)
- PLXNB1 (plexin B1)
- RFLNA (refilin A)
- SERINC1 (serine incorporator 1)
- SNX3 (sorting nexin 3)
- TUBB4B (tubulin beta 4B class IVb)
- UBE2E3 (ubiquitin conjugating enzyme E2 E3)
